microRNA set: RP11-1055B8.4
Species: Homo sapiens
Database: miEAA, NPInter mature

microRNAs (71):
hsa-miR-212-5p, hsa-miR-125a-3p, hsa-miR-188-3p, hsa-miR-29a-5p, hsa-miR-324-3p, hsa-miR-455-3p, hsa-miR-299-3p, hsa-miR-3118, hsa-miR-23b-3p, hsa-miR-488-3p, hsa-miR-615-3p, hsa-miR-218-1-3p, hsa-miR-145-3p, hsa-miR-6893-3p, hsa-miR-30d-3p, hsa-miR-5195-3p, hsa-miR-4644, hsa-miR-330-3p, hsa-miR-431-5p, hsa-miR-132-3p, hsa-miR-539-3p, hsa-miR-329-3p, hsa-miR-6884-5p, hsa-miR-423-5p, hsa-miR-130a-3p,
hsa-miR-4306, hsa-miR-4319, hsa-miR-487a-3p, hsa-miR-670-5p, hsa-miR-339-5p, hsa-miR-133b, hsa-miR-29b-2-5p, hsa-miR-370-3p, hsa-miR-125b-5p, hsa-miR-129-2-3p, hsa-miR-326, hsa-miR-449a, hsa-miR-1251-5p, hsa-miR-6835-3p, hsa-miR-204-3p, hsa-miR-6866-3p, hsa-miR-30e-3p, hsa-miR-874-3p, hsa-miR-665, hsa-miR-493-5p, hsa-miR-129-5p, hsa-miR-31-5p, hsa-miR-296-3p, hsa-miR-34c-5p, hsa-miR-23a-3p,
hsa-miR-485-3p, hsa-miR-134-5p, hsa-miR-23c, hsa-miR-503-3p, hsa-miR-744-3p, hsa-miR-410-3p, hsa-miR-338-3p, hsa-miR-328-3p, hsa-miR-187-3p, hsa-miR-331-3p, hsa-miR-3184-3p, hsa-miR-221-3p, hsa-miR-211-3p, hsa-miR-449b-3p, hsa-miR-30b-3p, hsa-miR-491-3p, hsa-miR-519d-3p, hsa-miR-526b-3p, hsa-miR-362-5p, hsa-miR-185-3p, hsa-miR-34a-3p
